Organism: Rattus norvegicus
Source: Gene Ontology annotations
Aspect: molecular function
Evidence codes: ISO sequence orthology

Genes annotated directly (1):
- Kat7 (lysine acetyltransferase 7): enables, ISO

GO term: histone H3K23 acetyltransferase activity
Catalysis of the reaction: acetyl-CoA + histone H3 L-lysine (position 23) = CoA + histone H3 N6-acetyl-L-lysine (position 23).
Identifier: GO:0043994
Synonyms: histone acetylase activity (H3-K23 specific); histone acetyltransferase activity (H3-K23 specific); histone H3-K23 acetyltransferase activity; histone lysine N-acetyltransferase activity (H3-K23 specific)
Parent terms: is a histone H3 acetyltransferase activity
